Organism: Xenopus tropicalis
Source: Gene Ontology annotations
Aspect: cellular component
Evidence codes: IBA biological aspect of ancestor

Genes annotated directly (1):
- wrap73 (WD repeat containing, antisense to TP73): part of, IBA

GO term: MWP complex
A protein ternary complex that anchors microtubule minus ends to mitotic spindle pole bodies. The founding complex contains a microtubule anchoring protein (Msd1 in fission yeast), A WD-repeat Wdr8 family protein and and a minus end-directed kinesin.
Identifier: GO:1990811
Synonyms: Msd1-Wdr8-Pkl1 complex
Parent terms: is a protein-containing complex
